fundus dystrophy
Saccharomyces cerevisiae S288C, Alliance of Genome Resources disease annotations

A group of disorders involving predominantly the posterior portion of the ocular fundus, due to degeneration in the sensory layer of the RETINA; RETINAL PIGMENT EPITHELIUM; BRUCH MEMBRANE; CHOROID; or a combination of these tissues.

Identifier: DOID:8501
Synonyms: retinal dystrophies; Retinal Dystrophy
Parent terms: is a eye disease; is a retinal degeneration
Child terms with annotated genes: cone-rod dystrophy (6); Bothnia retinal dystrophy (2); Boucher-Neuhauser syndrome (1); retinitis pigmentosa (59); fundus albipunctatus (2); dystrophies primarily involving the retinal pigment epithelium (1)
Evidence codes: IEA electronic annotation; ISS sequence or structural similarity

Associated genes (7):
- ASN1 (asparagine synthase (glutamine-hydrolyzing) 1): marker via orthology, IEA based on Asns (Rno)
- SSO1 (syntaxin): implicated via orthology, IEA based on STX3 (Hsa)
- PTP3 (tyrosine protein phosphatase PTP3): marker via orthology, IEA based on Ptprc (Rno)
- PTP1 (tyrosine protein phosphatase PTP1): marker via orthology, IEA based on Ptprc (Rno)
- PRS4 (ribose phosphate diphosphokinase subunit PRS4): implicated, ISS based on PRPS1 (Hsa) PMID:24961627
- ENV9 (Env9p): implicated via orthology, IEA based on RDH11 (Hsa)
- ASN2 (asparagine synthase (glutamine-hydrolyzing) 2): marker via orthology, IEA based on Asns (Rno)

Further genes annotated to more specific terms (61):
- SFK1 (Sfk1p)
- IME2 (protein kinase IME2)
- CTT1 (catalase T)
- GLK1 (glucokinase)
- CIN2 (GTPase-activating protein CIN2)
- ATP6 (F1F0 ATP synthase subunit a)
- SAM3 (bifunctional polyamine/amino acid permease SAM3)
- PUT4 (proline permease PUT4)
- PDR17 (phosphatidylinositol transporter)
- AGP3 (amino acid permease AGP3)
- BRR2 (ATP-dependent RNA helicase BRR2)
- HXK1 (hexokinase 1)
- SRT1 (ditrans,polycis-polyprenyl diphosphate synthase)
- GPI16 (GPI-anchor transamidase subunit GPI16)
- MMP1 (S-methylmethionine permease MMP1)
- PRP6 (U4/U6-U5 snRNP complex subunit PRP6)
- KIN3 (serine/threonine protein kinase KIN3)
- RRP4 (exosome non-catalytic core subunit RRP4)
- IMD4 (IMP dehydrogenase IMD4)
- NHP10 (Nhp10p)
- DIP5 (dicarboxylic amino acid permease)
- SOD1 (superoxide dismutase SOD1)
- PRS2 (ribose phosphate diphosphokinase subunit PRS2)
- CAN1 (arginine permease CAN1)
- AGP1 (amino acid transporter AGP1)
- YOP1 (Yop1p)
- IMD2 (IMP dehydrogenase IMD2)
- PRP31 (U4/U6-U5 snRNP complex subunit PRP31)
- PRP8 (U4/U6-U5 snRNP complex subunit PRP8)
- IDH1 (isocitrate dehydrogenase (NAD(+)) IDH1)
- NGK1 (hexokinase)
- CTA1 (catalase A)
- CCA1 (tRNA adenylyltransferase)
- HXK2 (hexokinase 2)
- YHC3 (amino acid transporter YHC3)
- NMA111 (Nma111p)
- CCH1 (calcium channel protein CCH1)
- PRS3 (ribose phosphate diphosphokinase subunit PRS3)
- NTE1 (lysophospholipase)
- CWC27 (putative peptidylprolyl isomerase CWC27)
- ARH1 (NADPH-adrenodoxin reductase)
- IMD3 (IMP dehydrogenase IMD3)
- PRP3 (U4/U6-U5 snRNP complex subunit PRP3)
- ALP1 (arginine permease ALP1)
- BAP2 (branched-chain amino acid permease BAP2)
- PRP16 (DEAH-box RNA helicase PRP16)
- BAP3 (amino acid transporter BAP3)
- GNP1 (glutamine permease GNP1)
- MAM3 (Mam3p)
- IDH2 (isocitrate dehydrogenase (NAD(+)) IDH2)
- TEP1 (putative phosphatidylinositol-3,4,5-trisphosphate 3-phosphatase)
- PRP4 (U4/U6-U5 snRNP complex subunit PRP4)
- EMI2 (putative glucokinase)
- AGP2 (Agp2p)
- GAP1 (amino acid permease GAP1)
- YHP1 (Yhp1p)
- HTS1 (histidine--tRNA ligase)
- RER2 (ditrans,polycis-polyprenyl diphosphate synthase)
- PCT1 (choline-phosphate cytidylyltransferase)
- PDR16 (phosphatidylinositol transporter)
- BOR1 (Bor1p)
